Gene set: LRR domain binding
Species: Homo sapiens
Database: Harmonizome dataset GO Molecular Function Annotations 2025
Description: Interacting selectively and non-covalently with a LRR domain (leucine rich repeats) of a protein. (Gene Ontology, GO_0030275)
Link: http://amigo.geneontology.org/amigo/term/GO:0030275
Set type: molecular function
Association: gene-molecular function associations from curated gene annotations
Measurement: association by literature curation

Genes (13):
- AATF (apoptosis antagonizing transcription factor)
- ATF4 (activating transcription factor 4)
- CRX (cone-rod homeobox)
- DAPK3 (death associated protein kinase 3)
- DDIT3 (DNA damage inducible transcript 3)
- LRRFIP2 (LRR binding FLII interacting protein 2)
- MRTFA (myocardin related transcription factor A)
- NRL (neural retina leucine zipper)
- PAWR (pro-apoptotic WT1 regulator)
- PMF1-BGLAP (PMF1-BGLAP readthrough)
- POLR2J (RNA polymerase II subunit J)
- ROBO1 (roundabout guidance receptor 1)
- ZXDC (ZXD family zinc finger C)
